Phenotype: protein/peptide accumulation: increased (2-trans,6-trans,10-trans-geranylgeranyl diphosphate)
Species: Saccharomyces cerevisiae S288C
Database: Saccharomyces Genome Database phenotype annotations
Parent terms: is a protein/peptide accumulation: increased

Genes whose perturbation gives this phenotype (1):
- HRD1 (E3 ubiquitin-protein ligase HRD1): null, classical genetics, geranylgeranyl pyrophosphate stimulated degradation requires an intact HMD pathway PMID:19776008
